Organism: Drosophila melanogaster
Source: FlyEnrichr library GO Biological Process GeneRIF
Set type: genes linked to the term through PubMed papers that mention both

Genes (14):
Rab6, Lam, sktl, Moe, Sema1a, RhoGEF2, cher, wash, Src64B, vari, Mical, pbl, baz, 38778

Gene list: actin cytoskeleton reorganization (GO:0031532)
